Transcription factor: SPZ1 (spermatogenic leucine zipper 1)
Species: Homo sapiens
Database: ChEA3 tissue library, endocrine glands
Content: genes co-expressed with the factor in samples of this tissue

Co-expressed genes (300):
OR11G2, BPIFB6, CXorf66, OR5BD1P, C2orf69P4, RP11-775A1.2, OR4N5, RNF138P2, RP11-419M24.2, RP5-1193P9.2, RP11-121C1.1, AC009237.4, CTD-2579N5.4, KRTAP25-1, LYZL6, AC007064.22, FAM231C, UGT2B29P, RP11-449I17.9, OR7C2, OR5H1, RP11-309H21.4, OR2T29, OR52J2P, KRTAP24-1,
RP11-446P9.1, TRIM49C, RP11-707M1.9, RP11-497J7.4, SCGB1D1, KRTAP5-14P, TMIGD1, NANOGP9, OR5B10P, OR6C75, AC125238.3, RP11-436P7.2, OR6P1, AK6P1, OR51A6P, RP11-274E7.1, TRIM53CP, DUX4L45, SIGLEC21P, RP11-812E19.10, OR5M8, OR5H7P, GAGE12B, OR6N2, RP11-548K12.12,
RP1-31B8.1, SERBP1P4, MTND6P8, KRTAP4-1, KRTAP6-2, RP11-1137G4.4, MTCO2P25, MTND4P20, RP11-193H5.9, ELOCP4, RP5-901A4.5, HMGB3P8, XXBAC-BPG118E17.10, RP11-40H19.1, RP11-61K20.1, OR5BP1P, TRAV8-7, OR7E97P, RP13-213K19.1, RP11-379I19.2, RP11-272P10.3, BCAS2P3, RP11-118H4.3, MTCO3P41, OR7E18P,
RP11-136G2.1, RP11-388E23.4, DUX4L20, DUX4L22, DUX4L23, DUX4L24, RP11-758I14.2, DLEC1P1, BOLA3P2, RP4-800O15.3, CTD-2151A2.3, AC005255.6, VN1R10P, OR5AP2, RP11-737F10.1, MOS, RP11-1137G4.5, OR7E155P, RP11-21I4.2, OR5W2, OR52A1, RARRES2P6, RP11-684B20.1, OR6K4P, RP11-472G23.3,
ARF1P1, RP11-632K21.7, UGT2A2, RPL9P15, RP1-151B14.9, RP11-384D10.1, ARAFP1, RP11-321E2.11, DUSP21, OR5M9, CALM1P2, FAM197Y1P, RP11-464I4.1, CTD-2007F2.1, IGKV3OR2-5, KRTAP9-2, SAPCD2P2, DUX4L25, GS1-54N10.1, NDUFA5P7, OR7A18P, OR9G1, RP13-644M16.2, UBQLN1P1, RP13-177J6.4,
AP000648.3, RP11-583F24.6, RP3-358H7.1, ARAFP3, IGLVV-66, ST6GALNAC2P1, CLPTM1LP1, OR14C36, RP11-767C4.1, RP11-72M10.5, OR1A2, B3GNTL1P2, IQCF6, RP11-344N17.6, ADAM2, OR5T1, PGBD4P6, FBP2P1, H2BW1, RP3-450M14.1, MBD3L4, CRPP1, RP11-429P7.1, MTND4LP25, RP11-493E3.2,
ATP6V0E1P4, IMP3P1, OR4E1, UGT2A3P7, MIX23P2, CA5AP1, MEMO1P5, RP5-1068H6.1, OR4C3, MBD3L3, AC011753.6, MTND4LP20, OR4D2, TXNL1P1, ABC9-43961700F1.1, CTB-147N14.7, FXYD6P3, OPN1MW2, OR6C64P, RP11-143E21.1, RP11-432M8.15, RP11-646E18.3, TPRX1P1, RP11-419N10.6, AC106901.1,
RP11-361A21.3, BOD1P2, RP11-1324A7.2, RP3-393B19.1, OR10A7, ARL2BPP6, RP4-639J15.2, IGLVIV-66-1, RP11-204E4.4, OR4A3P, RP5-1024G6.9, RP11-378N18.1, AC037482.2, MTND1P31, AC004987.10, RP11-583F24.4, EIF4A3P1, EEF1GP6, MTND4P17, AE000660.21, RP11-75A5.1, RP11-19P22.2, SEPTIN14P1, PGBD4P4, RP5-998G20.1,
CTC-788C1.2, RP11-170L3.2, BRK1P2, CHEK2P3, PRR20FP, RAB28P1, RP1-81D8.6, DEFB108A, CARS1P2, NPAP1P7, OR2T4, RP11-286H14.2, RP11-163O19.10, ARAFP2, RP11-393K19.1, DUTP5, OR3B1P, OR10AF1P, RP11-314A15.3, UBE2Q2P9, COX6B1P7, LL0XNC01-177E8.2, VN1R68P, RP11-347H15.6, RP11-304C16.2,
RP11-468N14.10, SRIP2, RP11-453O22.1, RP11-292K15.1, OR5L1, ENPP7P13, AP003385.2, MRPL57P7, SNRPGP19, CTD-2151A2.2, AP000362.1, AC104698.2, RP11-754I20.1, FAM166AP9, RP11-113D6.9, KRT16P5, DUXAP6, DAZ3, U82671.8, RP11-137P24.5, CYCTP, RP11-762N20.1, MTCYBP31, MTND2P3, ZNF736P11Y,
MRPL20P1, RP11-107P7.1, RP11-626I20.2, OR7A10, RP11-443C10.3, OR51V1, ABHD17AP8, RP11-323C15.1, OR4R2P, HMGB1P32, RP11-227H4.1, RP11-32B5.5, RP11-134N8.2, UBE2V1P7, RP11-421B23.2, MTCYBP5, OR51N1P, OR10U1P, NDUFB4P7, KRTAP2-5P, RP11-1299A16.1, RP11-248E9.4, TRAPPC2P5, RP3-357I16.1, RP11-552E4.4,
RP11-313I2.13, XXBAC-BPG637J10.3, CLUHP11, PIGPP2, AC009161.1, AGPAT5P1, ARL5AP1, RP11-94P11.3, RP11-472F21.1, CTD-2542C24.9, OR5BN2P, POU5F1P7, RP1-90J4.2, TOMM22P1, RP11-174C7.1, RPSAP34, AC004386.3, OR4T1P, RP11-769N21.2, RP11-169E6.3, OFD1P1Y, MARK2P10, KLF8P1, UBE2Q2P8, H4C7
